Il17ra
Mus musculus, miEAA, miRTarBase mature

microRNAs (14):
- mmu-miR-1942
- mmu-miR-1946a
- mmu-miR-1946b
- mmu-miR-23a-3p
- mmu-miR-23b-3p
- mmu-miR-3082-5p
- mmu-miR-329-3p
- mmu-miR-338-5p
- mmu-miR-362-3p
- mmu-miR-466f-3p
- mmu-miR-466h-3p
- mmu-miR-466i-3p
- mmu-miR-669f-3p
- mmu-miR-871-5p
